Organism: Homo sapiens
Source: Harmonizome dataset Pathway Commons Protein-Protein Interactions
Set type: interacting protein
Association: protein-protein associations from low-throughput or high-throughput protein-protein interaction data
Measurement: association by data aggregation

Genes (34):
- KRT18 (keratin 18)
- PCM1 (pericentriolar material 1)
- BBS12 (Bardet-Biedl syndrome 12)
- EEF1A1 (eukaryotic translation elongation factor 1 alpha 1)
- TCP1 (t-complex 1)
- PSME3 (proteasome activator subunit 3)
- PAX2 (paired box 2)
- CCT4 (chaperonin containing TCP1 subunit 4)
- BBS9 (Bardet-Biedl syndrome 9)
- GLIS2 (GLIS family zinc finger 2)
- UBC (ubiquitin C)
- ALDOB (aldolase, fructose-bisphosphate B)
- LZTFL1 (leucine zipper transcription factor like 1)
- HSCB (HscB mitochondrial iron-sulfur cluster cochaperone)
- ARL6 (ARF like GTPase 6)
- BBS1 (Bardet-Biedl syndrome 1)
- BBS10 (Bardet-Biedl syndrome 10)
- MKKS (MKKS centrosomal shuttling protein)
- UBD (ubiquitin like modifier D)
- BHMT (betaine--homocysteine S-methyltransferase)
- CCT3 (chaperonin containing TCP1 subunit 3)
- EPAS1 (endothelial PAS domain protein 1)
- BBIP1 (BBSome interacting protein 1)
- BBS5 (Bardet-Biedl syndrome 5)
- TTC8 (tetratricopeptide repeat domain 8)
- EXOC7 (exocyst complex component 7)
- CCDC28B (coiled-coil domain containing 28B)
- NRF1 (nuclear respiratory factor 1)
- FLOT1 (flotillin 1)
- ACY1 (aminoacylase 1)
- BBS7 (Bardet-Biedl syndrome 7)
- CCT2 (chaperonin containing TCP1 subunit 2)
- FHOD1 (formin homology 2 domain containing 1)
- BBS4 (Bardet-Biedl syndrome 4)

Gene list: BBS2
Bardet-Biedl syndrome 2. This gene is a member of the Bardet-Biedl syndrome (BBS) gene family. Bardet-Biedl syndrome is an autosomal recessive disorder characterized by severe pigmentary retinopathy, obesity, polydactyly, renal malformation and mental retardation. The proteins encoded by BBS gene family members are structurally diverse and the similar phenotypes exhibited by mutations in BBS gene family members is likely due to their shared roles in cilia formation and function. Many BBS proteins localize to the basal bodies, ciliary axonemes, and pericentriolar regions of cells. BBS proteins may also be involved in intracellular trafficking via microtubule-related transport. The protein encoded by this gene forms a multiprotein BBSome complex with seven other BBS proteins.[provided by RefSeq, Oct 2014] (NCBI Entrez Gene Database, 583)
Link: http://www.ncbi.nlm.nih.gov/gene/583
